# positive regulation of viral genome replication

Organism: Sus scrofa
Source: Gene Ontology annotations
Aspect: biological process
Evidence codes: IEA electronic annotation; ISS sequence or structural similarity

Any process that activates or increases the frequency, rate or extent of viral genome replication.

Genes annotated directly (1):
- VAPB (VAMP associated protein B and C): involved in, IEA; ISS

Genes annotated directly: involved in, IEA (16):
- ADAR (adenosine deaminase RNA specific)
- ADARB1 (adenosine deaminase RNA specific B1)
- DDX3X (DEAD-box helicase 3 X-linked)
- FKBP6 (FKBP prolyl isomerase family member 6 (inactive))
- HACD3 (3-hydroxyacyl-CoA dehydratase 3)
- NOTCH1 (notch receptor 1)
- NR5A2 (nuclear receptor subfamily 5 group A member 2)
- PABPC1 (poly(A) binding protein cytoplasmic 1)
- PDE12 (phosphodiesterase 12)
- PKN2 (protein kinase N2)
- PPIA (peptidylprolyl isomerase A)
- PPID (peptidylprolyl isomerase D)
- RAD23A (RAD23 homolog A, nucleotide excision repair protein)
- SRPK1 (SRSF protein kinase 1)
- TARBP2 (TARBP2 subunit of RISC loading complex)
- TMEM39A (transmembrane protein 39A)

Further genes annotated to more specific terms (1):
TOP2A

Identifier: GO:0045070
Synonyms: up regulation of viral genome replication; up-regulation of viral genome replication; upregulation of viral genome replication
Parent terms: is a regulation of viral genome replication; is a positive regulation of viral process
Regulates: positively regulates viral genome replication
Child terms with annotated genes: positive regulation of single stranded viral RNA replication via double stranded DNA intermediate (1)
